# GO0035458 cellular response to interferon beta

Organism: Homo sapiens
Source: miEAA, miRWalk GO mature

microRNAs (7):
hsa-let-7b-5p, hsa-miR-1-3p, hsa-miR-124-3p, hsa-miR-155-5p, hsa-miR-16-5p, hsa-miR-25-3p, hsa-miR-484
